# GO0008060 arf gtpase activator activity

Organism: Mus musculus
Source: miEAA, miRWalk GO mature

microRNAs (17):
mmu-let-7b-5p, mmu-miR-124-3p, mmu-miR-149-5p, mmu-miR-15a-5p, mmu-miR-17-5p, mmu-miR-181a-5p, mmu-miR-19b-3p, mmu-miR-223-3p, mmu-miR-26a-5p, mmu-miR-297a-5p, mmu-miR-301b-3p, mmu-miR-30e-5p, mmu-miR-340-5p, mmu-miR-362-5p, mmu-miR-425-5p, mmu-miR-7b-5p, mmu-miR-9-5p
